# Carcinoma colon

Organism: Homo sapiens
Source: miEAA, MNDR precursor

microRNAs (14):
- hsa-mir-106b
- hsa-mir-133b
- hsa-mir-143
- hsa-mir-182
- hsa-mir-18a
- hsa-mir-192
- hsa-mir-203a
- hsa-mir-20a
- hsa-mir-21
- hsa-mir-215
- hsa-mir-29b-1
- hsa-mir-31
- hsa-mir-34a
- hsa-mir-493
